# sterol 3-beta-glucosyltransferase activity

Organism: Saccharomyces cerevisiae S288C
Source: Gene Ontology annotations
Aspect: molecular function
Evidence codes: EXP inferred from experiment; IBA biological aspect of ancestor; IDA direct assay; IEA electronic annotation

Catalysis of the reaction: UDP-glucose + a sterol = UDP + an O-glucosylsterol.

Genes annotated directly (1):
- ATG26 (sterol 3-beta-glucosyltransferase): enables, IDA PMID:10224056; EXP PMID:30395931; IEA; IBA

Identifier: GO:0016906
Synonyms: sterol glucosyltransferase activity; sterol:UDPG glucosyltransferase activity; UDP-glucose:sterol glucosyltransferase activity; UDPG:sterol glucosyltransferase activity
Parent terms: is a UDP-glucosyltransferase activity
